Organism: Nakaseomyces glabratus CBS 138
Source: Gene Ontology annotations
Aspect: molecular function
Evidence codes: IEA electronic annotation

Genes annotated directly (1):
- CAGL0F00979g: enables, IEA

GO term: 5-hydroxymethyluracil DNA N-glycosylase activity
Catalysis of the removal of 5-hydroxymethyluracil bases by cleaving the N-C1' glycosidic bond between the oxidized pyrimidine and the deoxyribose sugar.
Identifier: GO:0034043
Synonyms: 5-hmU DNA N-glycosylase activity
Parent terms: is a oxidized pyrimidine nucleobase lesion DNA N-glycosylase activity
